L-glutamic acid
Homo sapiens, DSigDB

Evidence: ChEMBL activity

Targets (1):
- EHMT2 (euchromatic histone lysine methyltransferase 2): Potency 10621.3 nM
